Organism: Homo sapiens
Source: Harmonizome dataset Roadmap Epigenomics Histone Modification Site Profiles
Set type: histone modification site profile
Association: gene-histone modification site profile associations by modification of histone near gene in cell or tissue
Measurement: histone DNA-binding by ChIP-seq

Genes (32):
ANXA2R, CDC27, EMX1, FOXD3, FRG1BP, H3C6, HS3ST3B1, KCNC3, KLF14, KLHL35, LGR5, LHX2, LOC100270746, LOC100506730, LRIF1, MIR379, MTRNR2L1, NR2E1, NRXN1, PAX5, RANBP17, ROCK1P1, SCAND3, SNORD108, SNORD115-23,
SNORD116-8, TBX20, TPTE, WNT1, ZNF331, ZNF479, ZNF626

Set: H3K9me3_Stomach Mucosa
